GO term: chromosome, centromeric region
Species: Nakaseomyces glabratus CBS 138
Database: Gene Ontology annotations
Description: The region of a chromosome that includes the centromeric DNA and associated proteins. In monocentric chromosomes, this region corresponds to a single area of the chromosome, whereas in holocentric chromosomes, it is evenly distributed along the chromosome.
Identifier: GO:0000775
Synonyms: centromere complex; chromosome, centric region
Parent terms: is a chromosomal region
Child terms with annotated genes: condensed chromosome, centromeric region (17); pericentric heterochromatin (18); CBF3 complex (1); chromosome, centromeric core domain (6)
Aspect: cellular component
Evidence codes: IDA direct assay; IEA electronic annotation

Genes annotated directly (3):
- CEP3 (Cep3p): located in, IDA PMID:15470243
- CTF13 (Ctf13p): located in, IDA PMID:15470243
- NDC10: located in, IDA PMID:15470243

Genes annotated directly: located in, IEA (8):
CAGL0J07722g, CAGL0D02684g, CAGL0I08899g, PPH21, CAGL0I05544g, CAGL0E05720g, CAGL0H06281g, CAGL0M11924g

Further genes annotated to more specific terms (36):
CAGL0B02673g, CAGL0C03135g, CAGL0D02816g, CAGL0D05258g, CAGL0E06182g, CAGL0F01397g, CAGL0F02079g, CAGL0F05621g, CAGL0H02805g, CAGL0I07029g, CAGL0I09064g, CAGL0J01507g, CAGL0J03696g, CAGL0J06248g, CAGL0J11638g, CAGL0K06325g, CAGL0K11440g, CAGL0L04774g, CAGL0L09823g, CAGL0M07898g, CAGL0M09559g, CBF3D, GLC7, HDA1, HHT1,
HHT2, HHT3, HST1, HST2, KAR3, MIF2, NUF2, RPB2, SIN3, TOP2, YKU70
